# Golgi cisterna membrane (GO:0032580)

Organism: Rattus norvegicus
Source: miEAA, GO Annotations indirect mature

microRNAs (1):
- rno-miR-17-5p
